# Degradation of the extracellular matrix

Organism: Homo sapiens
Source: Harmonizome dataset Reactome Pathways 2014
Set type: pathway

Genes (89):
NCSTN MMP1 TLL1 KLKB1 LAMA3 BMP1 BSG ELANE CDH1 CMA1 ADAMTS8 ADAM8 TPSAB1 MMP3 LAMB3 COL9A3 BCAN COL14A1 COL9A1 COL13A1 CD44 LAMB1 ADAM17 MMP25 PSEN1
MMP12 CTSV ADAMTS5 PRSS1 FURIN ADAMTS9 MMP2 SPP1 CTSL TIMP2 CTSB COL18A1 CASP3 ACAN ADAM15 MMP9 MMP14 MMP20 COL26A1 ADAMTS16 CAPNS1 COL9A2 COL23A1 ADAMTS4 ADAMTS1
TIMP1 LAMC2 COL15A1 CTSK ADAM9 CTSS CTRB1 COL16A1 MMP13 MMP19 MMP16 ADAMTS18 COL25A1 CAPN1 LAMC1 COL17A1 MMP17 CTSG DCN HSPG2 MMP8 LAMA5 NID1 MMP11 PLG
CTRB2 COL19A1 CTSD PRSS2 MMP15 A2M MMP24 COL12A1 MMP10 MMP7 KLK7 TLL2 KLK2 ADAM10

Link: http://www.reactome.org/PathwayBrowser/#/R-HSA-1474228
